Organism: Macaca mulatta
Source: Gene Ontology annotations
Aspect: biological process
Evidence codes: IEA electronic annotation

Genes annotated directly: involved in, IEA (6):
HASPIN MAD2L1 A0A1D5QZV0 ZFP36L1 ZFP36L2 RGCC

Further genes annotated to more specific terms (106):
ABRAXAS1, ACVR1, APC, ATM, ATR, AVEN, BABAM1, BABAM2, BLM, BRCA1, BRCC3, BRD7, BRSK1, BUB1, BUB1B, BUB3, CCND1, CDC14B, CDC73, CDK1, CDK2AP2, CDK5RAP3, CDKN1A, CDKN1B, CDKN1C,
CDKN2D, CHFR, CHMP4C, CLSPN, CRLF3, DACT1, DCUN1D3, DLG1, DONSON, DTL, E2F7, ETAA1, FBXO31, FBXO5, FHL1, FOXN3, FZR1, GPNMB, GPR132, GTPBP4, HEXIM2, IER3, IK, INHBA, INIP,
INTS3, KANK2, KLF4, KNTC1, LOC709988, MAD1L1, MBTPS1, MIIP, MRE11, MRNIP, NABP1, NABP2, NAE1, NBN, NOP53, PDIK1L, PKMYT1, PLK1, PLK3, PRKDC, RAD17, RAD21, RB1, RBL1, RBL2,
RFWD3, RINT1, RPA2, RPP21, RPS27L, SDE2, SOX7, SPDL1, STK35, TAOK1, TAOK2, TAOK3, TEX14, TFDP3, TICRR, TOPBP1, TP53, TPR, TRIP13, TTK, UIMC1, USP44, WAC, WEE1, ZFYVE19,
ZNF207, ZNF655, ZNF830, ZW10, ZWILCH, ZWINT

GO term: negative regulation of mitotic cell cycle phase transition
Any process that stops, prevents or reduces the frequency, rate or extent of mitotic cell cycle phase transition.
Identifier: GO:1901991
Synonyms: down regulation of mitotic cell cycle phase transition; down-regulation of mitotic cell cycle phase transition; downregulation of mitotic cell cycle phase transition
Parent terms: is a negative regulation of mitotic cell cycle; is a negative regulation of cell cycle phase transition; is a regulation of mitotic cell cycle phase transition
Regulates: negatively regulates mitotic cell cycle phase transition
Child terms with annotated genes: negative regulation of exit from mitosis (1); negative regulation of G2/M transition of mitotic cell cycle (56); negative regulation of mitotic metaphase/anaphase transition (23); negative regulation of G1/S transition of mitotic cell cycle (34)
